# GOBP_POSITIVE_REGULATION_OF_MEMBRANE_DEPOLARIZATION

Organism: Homo sapiens
Source: MSigDB 2026.2.Hs, GO biological process

positive regulation of membrane depolarization

Members (14):
- MYOC (myocilin)
- MLLT11 (MLLT11 transcription factor 7 cofactor)
- ANK3 (ankyrin 3)
- TRPM4 (transient receptor potential cation channel subfamily M member 4)
- CREB1 (cAMP responsive element binding protein 1)
- GNAQ (G protein subunit alpha q)
- KISS1R (KISS1 receptor)
- TSPO (translocator protein)
- DCN (decorin)
- ADCY10 (adenylate cyclase 10)
- KISS1 (KiSS-1 metastasis suppressor)
- RANGRF (RAN guanine nucleotide release factor)
- PARP1 (poly(ADP-ribose) polymerase 1)
- KDR (kinase insert domain receptor)

Exact source: GO:1904181
